Organism: Homo sapiens
Source: DisGeNET, all sources
Class: Disease or Syndrome

Score 0.3 or more (1):
HSF4

Score 0.1 to 0.3 (11):
GJA3, BFSP1, CRYBA4, GNA11, GNAQ, MIP, SLC2A1, BAP1, RECQL4, SF3B1, CYSLTR2

Score below 0.1, mostly text-mined (51):
- CALM1 (calmodulin 1)
- CALM2 (calmodulin 2)
- CALM3 (calmodulin 3)
- KRIT1 (KRIT1 ankyrin repeat containing)
- CAMKMT (calmodulin-lysine N-methyltransferase)
- IL6 (interleukin 6)
- AOC1 (amine oxidase copper containing 1)
- KLK3 (kallikrein related peptidase 3)
- CD58 (CD58 molecule)
- CEACAM5 (CEA cell adhesion molecule 5)
- CRYAA (crystallin alpha A)
- CRYBB2 (crystallin beta B2)
- CRYGD (crystallin gamma D)
- CRYGS (crystallin gamma S)
- ELN (elastin)
- EMP1 (epithelial membrane protein 1)
- EPO (erythropoietin)
- FLT1 (fms related receptor tyrosine kinase 1)
- HGF (hepatocyte growth factor)
- HP (haptoglobin)
- HSF1 (heat shock transcription factor 1)
- ICAM1 (intercellular adhesion molecule 1)
- ITGAM (integrin subunit alpha M)
- MMP1 (matrix metallopeptidase 1)
- MMP3 (matrix metallopeptidase 3)
- PAX6 (paired box 6)
- PECAM1 (platelet and endothelial cell adhesion molecule 1)
- PGF (placental growth factor)
- PLAG1 (PLAG1 zinc finger)
- PPARD (peroxisome proliferator activated receptor delta)
- PPARG (peroxisome proliferator activated receptor gamma)
- PRKCA (protein kinase C alpha)
- PRKCB (protein kinase C beta)
- PROS1 (protein S)
- PTPRC (protein tyrosine phosphatase receptor type C)
- RXRA (retinoid X receptor alpha)
- S100A10 (S100 calcium binding protein A10)
- S100A11 (S100 calcium binding protein A11)
- TERF2 (telomeric repeat binding factor 2)
- TNF (tumor necrosis factor)
- TSC2 (TSC complex subunit 2)
- TBPL1 (TATA-box binding protein like 1)
- NPEPPS (aminopeptidase puromycin sensitive)
- B3GAT1 (beta-1,3-glucuronyltransferase 1)
- DBNL (drebrin like)
- PSAT1 (phosphoserine aminotransferase 1)
- EXOSC3 (exosome component 3)
- KRT20 (keratin 20)
- PRRT2 (proline rich transmembrane protein 2)
- LIAT1 (ligand of ATE1)
- RN7SL263P (RNA, 7SL, cytoplasmic 263, pseudogene)

Disease: CATARACT, MARNER TYPE
UMLS: C1861821
